Disease: multiple familial trichoepithelioma 1
Species: Xenopus laevis
Database: Alliance of Genome Resources disease annotations
Description: A facial dermatosis that has material basis in heterozygous mutation in the CYLD gene on chromosome 16q12.
Identifier: DOID:0061187
Synonyms: Brooke-Fordyce trichoepitheliomas; EAC; epithelioma adenoides cysticum of Brooke; hereditary multiple benign cystic epithelioma; MFT1
Parent terms: is a autosomal dominant disease; is a facial dermatosis
Evidence codes: IEA electronic annotation

Associated genes (2):
- cyld.L (CYLD lysine 63 deubiquitinase L homeolog): implicated via orthology, IEA based on CYLD (Hsa)
- cyld.S (CYLD lysine 63 deubiquitinase S homeolog): implicated via orthology, IEA based on CYLD (Hsa)
